# L-homoserine transmembrane transporter activity

Organism: Escherichia coli K-12
Source: Gene Ontology annotations
Aspect: molecular function
Evidence codes: IBA biological aspect of ancestor; IDA direct assay; IMP mutant phenotype

Enables the transfer of homoserine from one side of a membrane to the other. Homoserine is alpha-amino-gamma-hydroxybutyric acid, an intermediate in the biosynthesis of cystathionine, threonine and methionine.

Genes annotated directly (2):
- rhtA (L-threonine/L-homoserine exporter): enables, IDA PMID:12648727; IMP PMID:12648727
- rhtB (L-homoserine/L-homoserine lactone/L-threonine exporter): enables, IDA PMID:10386596; IMP PMID:10386596; IDA PMID:12111147; IBA

Identifier: GO:0042970
Parent terms: is a neutral L-amino acid transmembrane transporter activity; is a L-amino acid transmembrane transporter activity
